glutathione dehydrogenase (ascorbate) activity
Mus musculus, Gene Ontology annotations

Catalysis of the reaction: dehydroascorbate + 2 glutathione = L-ascorbate + glutathione disulfide.

Identifier: GO:0045174
Synonyms: dehydroascorbate reductase activity
Parent terms: is a glutathione disulfide oxidoreductase activity; is a antioxidant activity; is a oxidoreductase activity, acting on a sulfur group of donors, quinone or similar compound as acceptor
Aspect: molecular function
Evidence codes: IBA biological aspect of ancestor; IEA electronic annotation; ISO sequence orthology; ISS sequence or structural similarity

Genes annotated directly (3):
- Clic1 (chloride intracellular channel 1): enables, IEA; ISS; ISO
- Gsto1 (glutathione S-transferase omega 1): enables, IEA; ISS; IBA; ISO
- Gsto2 (glutathione S-transferase omega 2): enables, IEA; ISS; IBA; ISO
